Organism: Mus musculus
Source: RegNetwork

Targets (51):
Abcb1b, Banf1, Ccnd1, Clock, Creb1, Crebbp, Dek, Dr1, Ep300, Esrra, Fasn, Fli1, Grip1, H3c10, H3c11, H3c7, H3c8, H3f3a, Hdac1, Hnf1b, Il6, Irf2, Irf7, Ivl, Kat14,
Kat2a, Kat2b, Klf6, Maml1, Maml3, Map3k7, Mbip, Mmp9, Myod1, Nfe2, Notch1, Pole4, Pten, Rara, Rbpj, Rbpjl, Sgf29, Sirt1, Smad1, Taf1b, Tbp, Trp53, Ttf1, Usf1, Yeats2,
Zzz3

Regulator: Kat2b (K(lysine) acetyltransferase 2B)
